Organism: Homo sapiens
Source: ChEA3 tissue library, innate immunity
Content: genes co-expressed with the factor in samples of this tissue

Co-expressed genes (300):
SNU13, FN3KRP, NT5DC1, SAMM50, ASF1B, RNASEH2A, DHFRP1, RP11-220D10.1, RP5-827C21.1, PCNA, RPSAP15, DTYMK, RP11-587D21.1, RP11-270C12.3, RPS27P23, BOLA1, RHNO1, DNAJC9, CDC45, GINS2, RPSA, CENPM, WDR77, H3C8, THYN1,
PARD6A, RPL8P2, H4C3, RP13-258O15.1, IGHV3-21, RP11-467H10.1, RP11-42D20.1, LRR1, CDC25C, RP11-423H2.1, DUS2, RP13-228J13.5, SNRNP40, ZNF671, NUP37, RPLP0, SPATA22, EXOSC7, CHAC2, HDDC3, MRPL49, CKS1B, CDKN3, MSH2, ADSL,
RP3-469D22.1, WDR54, VDAC3, FEN1, RPS12, LIPT2, HAUS1, IGLV1-36, TRAV36DV7, MAL, SHMT1, HPF1, RPS3P6, IGLV2-5, DUT, ELP4, IGHV3-13, RTL10, TMEM106C, MTCH2, POP5, EIPR1, RPL30P4, AC002310.17, TEDC2,
MRPL35, IGKV1-5, HIKESHI, IGKV1D-39, BIRC5, COG4, TRAJ40, FCRL4, RPS5, TP53, SNRPEP2, TRBV12-3, RPL9P25, IGHG4, OIP5, SLC25A3, RPL12P33, RITA1, RP11-424C20.2, PPIAP22, ELP6, IGLC7, DNAJC19P9, KLK1, IGLV4-69,
KBTBD4, TNFRSF17, TCF19, MRPS27, USP39, TMEM223, TSTD1, IGHV3-49, EXO1, SNRNP25, RP11-20O24.4, AIP, IGLV1-40, MMADHC, AC000089.3, RPS18, RBBP7, IGLV5-37, CTD-2116N17.1, STOML2, H3C12, THOC3, IGLV3-9, SAE1, UBE2T,
IGLV2-18, RP11-445N18.3, WDR76, SAAL1, SHMT2, PCCB, RPSAP61, PGAP2, GPR15, CCDC51, RPL26P37, IGLV7-43, DHRS7B, RP11-341N2.5, RP11-266L9.4, IGLJ2, TRIM32, FAM217B, SNRPGP15, HTR3A, SF3A3, TRBV20-1, IGLC3, CH17-60O17.5, SIVA1,
RP11-51F16.9, ZNF311, TK1, RAD51, ATP5PB, FANCB, RFC4, PRMT9, IGLV3-19, IGHV6-1, GCSHP5, COX15, ANAPC16, ABHD10, RP11-598P20.3, RPE, RRM1, NHP2, HSFX2, EEF1GP2, IGLV3-25, RP11-467L13.4, C1QBP, RPS27AP3, MRPL1,
COPS3, ACTL6A, GNL3LP1, MRPS18B, IGKV3D-20, SRP9P1, NARS2, MRPS33, CTB-31N19.4, LSP1P2, IGLV8-61, RPS15AP38, AL161905.1, SKP2, CCT4, RP11-576N17.3, IGLV2-11, RPSAP46, MIPEP, STK16, LSM2, RP11-570G20.1, RPS5P2, RPL18AP7, TRBJ2-3,
MRPS7, TRAJ61, ELP5, H2AZ1, PMS2P1, ZNF32, RP11-162A23.5, COX5A, FECH, IGHV5-51, RP11-564D11.3, RPN1, AC005480.1, RRM2, SLFN14, ARMC12, SCFD2, RP1-241P17.4, TSEN15, WDCP, SNRPE, C19orf48P, IGLV2-8, SNRPG, PHB1,
ADH5, LCN10, IGLV4-3, MTIF3, IGLV3-10, TOMM22, GPX7, CRYBB2, XTBD1, MRPS34, GNPAT, ATP5IF1, TRAV41, TSEN15P1, TRBJ2-5, ISCA2, DPH5, NTHL1, PRIM1, C17orf78, IGLV6-57, RFC5, POLA1, HMGN2, KLHDC3,
SDHAF1, CLEC17A, CTD-2012J19.2, TIMM21, MRPL34, HPDL, IGHV4-4, CTD-2302E22.5, H1-1, TRAJ58, RP5-854E16.2, RPL23AP77, NTMT1, POLR3K, BRS3, NUDT5, TRAJ54, APTX, RP11-247I13.6, TRAJ13, UBTFL3, LINC02694, NDUFS5P2, BCL2L12P1, ICMT,
PDZD11, TRAJ16, RP11-1O2.2, TRAJ57, TRAJ59, HAUS6P2, FANCG, TRAJ30, TRAJ14, TSPY1, RP11-462H3.2, TSPY2, XXBAC-B476C20.11, TRAJ36, RP4-725G10.4, RPL12P32, RP4-654C18.1, MIPEPP1, MRPS16, TRAJ56, KRT38, TSPY9, OR7E121P, RP11-307F22.2, DDX28

Transcription factor: ZNF232 (zinc finger protein 232)
